GO term: GATOR1 complex
Species: Drosophila melanogaster
Database: Gene Ontology annotations
Description: A GTPase-activating protein (GAP) complex that regulates TORC1 signaling by interacting with the Rag GTPase. In human, the GATOR1 complex consists of DEPDC5, NPRL2, and NPRL3. In S. cerevisiae, this complex is referred to as SEACIT and contains the Iml1p, Npr2p, and Npr3p proteins.
Identifier: GO:1990130
Synonyms: IML1 complex; SEACIT complex
Parent terms: is a protein-containing complex; part of Seh1-associated complex
Aspect: cellular component
Evidence codes: IBA biological aspect of ancestor; IEA electronic annotation; NAS non-traceable author statement; TAS traceable author statement

Genes annotated directly (3):
- Nprl2 (Nitrogen permease regulator-like 2): part of, NAS PMID:24786828; TAS PMID:27166823; IBA
- Iml1 (Increased minichromosome loss 1): part of, NAS PMID:24786828; TAS PMID:27166823; IBA
- Nprl3 (Nitrogen permease regulator-like 3): part of, NAS PMID:24786828; TAS PMID:27166823; IBA; IEA
